Placenta Diseases
Homo sapiens, Harmonizome dataset HuGE Navigator Gene-Phenotype Associations

Set type: phenotype
Association: gene-phenotype associations by automated GWAS curation
Measurement: genetic association by text-mining

Genes (19):
MBL2, FCGR2A, CPB2, F2, CHST13, SERPINE1, IL1RAP, CHST12, PTGS2, ADRB2, PLAT, AGT, PLAUR, CHST11, IL4, MTHFR, F5, ANGPT1, FLT1
